Set: fox2
Species: Homo sapiens
Database: Harmonizome dataset GeneRIF Biological Term Annotations
Set type: biological term
Association: gene-biological term associations from literature-supported statements describing functions of genes
Measurement: association by literature curation

Genes (8):
ATXN1, ATXN2, CALCA, EPB41, FOXA2, PLOD2, RBFOX1, RBFOX2
